Gene set: birc7
Organism: Homo sapiens
Source: Harmonizome dataset GeneRIF Biological Term Annotations
Set type: biological term
Association: gene-biological term associations from literature-supported statements describing functions of genes
Measurement: association by literature curation
baculoviral IAP repeat containing 7. This gene encodes a member of the inhibitor of apoptosis protein (IAP) family, and contains a single copy of a baculovirus IAP repeat (BIR) as well as a RING-type zinc finger domain. The BIR domain is essential for inhibitory activity and interacts with caspases, while the RING finger domain sometimes enhances antiapoptotic activity but does not inhibit apoptosis alone. Elevated levels of the encoded protein may be associated with cancer progression and play a role in chemotherapy sensitivity. Alternative splicing results in multiple transcript variants [provided by RefSeq, Jul 2013] (NCBI Entrez Gene Database, 79444)

Genes (2):
BIRC7 UBE2D2
